hypoxanthine phosphoribosyltransferase activity (GO:0004422)
Mus musculus, miEAA, GO Annotations indirect mature

microRNAs (3):
mmu-miR-19b-3p, mmu-miR-24-3p, mmu-miR-301b-3p
